Organism: Mus musculus
Source: Alliance of Genome Resources disease annotations
Evidence codes: IEA electronic annotation

Associated genes (1):
- Chst3 (carbohydrate sulfotransferase 3): implicated via orthology, IEA based on CHST3 (Hsa)

Disease: spondyloepiphyseal dysplasia with congenital joint dislocations
A spondyloepiphyseal dysplasia that is characterized by short stature of prenatal onset, joint dislocations (knees, hips, radial heads), club feet, and limitation of range of motion that can involve all large joints.
Identifier: DOID:0050813
Synonyms: CDMD; chondrodysplasia with multiple dislocations; CHST3-RELATED DISORDER; CHST3-related skeletal dysplasia; HSD; humero-spinal dysostosis
Parent terms: is a physical disorder; is a spondyloepiphyseal dysplasia
